Relations of Homo sapiens HSD17B3 in curated interaction databases, through Pathway Commons

HSD17B3 interacts with ABCB9 (BioGRID) [PMID 33961781]; ACTB (IntAct/BioGRID) [PMID 26186194, 28514442]; ACTBL2 (IntAct/BioGRID) [PMID 28514442]; AHNAK (IntAct/BioGRID) [PMID 28514442]; AMFR (IntAct/BioGRID) [PMID 28514442]; ATG9A (BioGRID) [PMID 33961781]; BRAF (IntAct/BioGRID) [PMID 24412244]; BUB1 (IntAct/BioGRID) [PMID 24412244]; CDH1 (IntAct/BioGRID) [PMID 24412244]; CTNNA1 (IntAct/BioGRID) [PMID 24412244]; DLC1 (IntAct/BioGRID) [PMID 24412244]; EMC4 (BioGRID) [PMID 33961781]; ERBB2 (IntAct/BioGRID) [PMID 24412244]; HERC3 (IntAct/BioGRID) [PMID 26186194, 28514442]; KIAA1549 (BioGRID) [PMID 24412244]; MCC (IntAct/BioGRID) [PMID 24412244]; MLH1 (IntAct) [PMID 20706999]; MLH3 (IntAct/BioGRID) [PMID 24412244]; MTCH2 (BioGRID) [PMID 33961781]; NCS1 (IntAct/BioGRID) [PMID 26186194, 28514442, 33961781]; PCP2 (IntAct/BioGRID) [PMID 28514442]; POTEI (IntAct/BioGRID) [PMID 26186194, 28514442]; PPP1CC (IntAct/BioGRID) [PMID 27880917]; PYGB (BioGRID) [PMID 26186194]; RMND1 (BioGRID) [PMID 33961781].
HSD17B3 interacts with SLC12A4 (BioGRID) [PMID 33961781]; SMAD2 (IntAct/BioGRID) [PMID 24412244]; TAX1BP1 (BioGRID) [PMID 26186194]; TP53 (BioGRID) [PMID 32807901]; UBB (BioGRID) [PMID 33961781].